# Goblet cell, Airway epithelium

Organism: Homo sapiens
Source: CellMarker 2.0
Tissue: Airway epithelium
Condition: normal

Marker genes (10):
- SCGB3A1 (secretoglobin family 3A member 1): review (PMID 33442032)
- BPIFB1 (BPI fold containing family B member 1): review (PMID 33442032)
- WFDC2 (WAP four-disulfide core domain 2): review (PMID 33442032)
- MUC5AC (mucin 5AC, oligomeric mucus/gel-forming): experiment (PMID 33730024); review (PMID 33442032)
- SPDEF (SAM pointed domain containing ETS transcription factor): experiment (PMID 33730024)
- MSMB (microseminoprotein beta): review (PMID 33442032)
- GP2 (glycoprotein 2): experiment (PMID 33730024)
- MUC5B (mucin 5B, oligomeric mucus/gel-forming): experiment (PMID 33730024); review (PMID 33442032)
- TFF3 (trefoil factor 3): review (PMID 33442032)
- SLPI (secretory leukocyte peptidase inhibitor): review (PMID 33442032)

Cell Ontology: CL:0000160
Papers: Regulation of immune responses by the airway epithelial cell landscape. Nature reviews. Immunology 2021 (PMID 33442032) | Single-cell longitudinal analysis of SARS-CoV-2 infection in human airway epithelium identifies target cells, alterations in gene expression, and cell state changes. PLoS biology 2021 (PMID 33730024)
